chromosome organization
Xenopus laevis, Gene Ontology annotations

A process that is carried out at the cellular level that results in the assembly, arrangement of constituent parts, or disassembly of chromosomes, structures composed of a very long molecule of DNA and associated proteins that carries hereditary information. This term covers covalent modifications at the molecular level as well as spatial relationships among the major components of a chromosome.

Identifier: GO:0051276
Synonyms: chromosome organisation; DNA condensation
Parent terms: is a organelle organization
Child terms with annotated genes: sister chromatid segregation (27); sister chromatid cohesion (22); chromosome condensation (8); telomere organization (30); kinetochore organization (8); chromosome organization involved in meiotic cell cycle (6); synaptonemal complex organization (5); DNA conformation change (8)
Aspect: biological process
Evidence codes: IEA electronic annotation; ISS sequence or structural similarity

Genes annotated directly (2):
- cip2a.L (cellular inhibitor of PP2A L homeolog): acts upstream of or within, ISS
- topbp1.L (DNA topoisomerase II binding protein 1 L homeolog): acts upstream of or within, ISS

Genes annotated directly: acts upstream of or within, IEA (14):
ino80.L, ndc80.L, ndc80.S, smc1a.L, smc1a.S, smc1b.L, smc2.L, smc3.L, smc3.S, smc4.L, smc6.L, smchd1.L, wapl.L, wapl.S

Further genes annotated to more specific terms (94):
acd.L, acd.S, aurka.L, aurka.S, aurkb.L, aurkb.S, bag6.L, bag6.S, bccip.L, c4h1orf146.L, cdca5.L, cdca5.S, cenpc.L, cenph.L, cenpk.L, cenpn.L, cenpn.S, cenpo.L, cenpp.L, cenpt.L, champ1.S, chtf8.L, cul3.L, cul3.S, dclre1b.L,
dscc1.L, eml4.S, ercc1.L, h1-0.S, hmbox1.L, hmbox1.S, hormad1.S, kif2c.S, mau2.S, mcmbp.L, naa50.S, nbn.L, ncapd2.S, ncapd3.L, ncapg.L, ncaph.L, ncaph.S, ncaph2.L, nhej1.S, nipbl.L, nipbl.S, nsl1.L, nsmce2.L, pds5a.S, pds5b.L,
pds5b.S, pif1.L, pot1.L, rad21.L, rad21.S, rad50.L, rad50.S, ran.L, rec8.L, rpa2.L, rpa2.S, rtel1.L, seh1l.L, seh1l.S, ska3.L, slx1a.L, slx4.L, smc5.S, spata22.L, spdl1.L, spdl1.S, spice1.L, stag1.L, stag2.L, stag2.S,
stn1.S, syce2.L, terf1.L, terf2.L, terf2.S, terf2ip.L, tert.L, tinf2.L, top1.2.S, top1.L, top2a.L, top2b.L, top2b.S, top3a.L, top3b.L, wrn.L, xrcc5.L, xrcc6.L, znf207.S
